Organism: Schizosaccharomyces pombe
Source: Gene Ontology annotations
Aspect: molecular function
Evidence codes: IEA electronic annotation

Genes annotated directly (1):
- asp1 (inositol hexakisphosphate kinase/inositol pyrophosphate synthase): enables, IEA

Further genes annotated to more specific terms (2):
siw14, aps1

GO term: inositol bisdiphosphate tetrakisphosphate diphosphatase activity
Catalysis of the reaction: bisdiphospho-1D-myo-inositol tetrakisphosphate + H2O = diphospho-1D-myo-inositol pentakisphosphate + phosphate.
Identifier: GO:0052841
Parent terms: is a diphosphoinositol-polyphosphate diphosphatase activity
Child terms with annotated genes: inositol-1,5-bisdiphosphate-2,3,4,6-tetrakisphosphate 1-diphosphatase activity (3); inositol-1,5-bisdiphosphate-2,3,4,6-tetrakisphosphate 5-diphosphatase activity (2)
